mRNA destabilization (GO:0061157)
Rattus norvegicus, miEAA, GO Annotations indirect mature

microRNAs (1):
- rno-miR-133a-5p
